Organism: Rattus norvegicus
Source: miEAA, miRTarBase mature

microRNAs (3):
- rno-miR-221-3p
- rno-miR-24-3p
- rno-miR-222-3p

microRNA set: Bcl2l11
